Organism: Homo sapiens
Source: ChEA3 tissue library, fibroblast
Content: genes co-expressed with the factor in samples of this tissue

Co-expressed genes (300):
SNX18P8, CTXN2, CYP2G1P, RP11-678B3.1, RP4-714D9.4, SNX18P4, CTB-158E9.2, RP11-255H23.5, NEPNP, RP11-329J18.4, KCNA2, RP4-725K1.1, HSD3B2, RP11-19N8.2, RP1-97D16.1, SMIM15, GPR42, P2RY10BP, FABP3P2, LCN8, BNIP3P41, VWC2L, HSD3BP2, VAV3, SIGLEC12,
NTMT2, C16orf78, KRT125P, MIOXP1, OTOG, OR2G6, RPSAP34, ZNF646P1, OR1M1, RP11-342M1.6, OR13A1, THEMIS3P, OR5BB1P, PRAMEF22, TRAV3, BPIFB6, RP11-501H19.2, RP11-59D5__B.3, ANKRD66, FAM47A, LIPT1P1, APCS, RP11-380D15.2, NCR2, HDGFL1,
NXF2B, TCP11X2, LACTBL1, IL17A, IFNL3, OR5T3, RP11-366M4.19, OR2AP1, RP11-626K17.5, AC005255.6, OPN1MW3, AC018880.1, RP11-534P19.1, PNPT1P2, GARIN3, USP17L27, USP17L28, USP17L29, USP17L30, RP11-88L20.1, IFNA16, MTND1P28, MARK2P13, ITIH6, RP11-358N4.6,
CARTPT, MTND3P13, OR10G6, HIRAP1, NIP7P1, RP11-179G8.1, SCGN, SPO11, DNAJB8, RP11-402P6.2, RP11-746P2.6, AP000403.3, RPL32P35, RP11-768G3.1, FATE1, ACTL9, UGT2B29P, RP11-434H6.2, RP11-468N14.5, AC093063.2, MTND2P18, RP11-170L3.7, AC136352.1, OR2T6, NDUFS5P4,
MTND5P35, OR51L1, AC092638.1, C1QL1P1, PIGPP4, CLUHP11, OR5M3, FTHL17, OR4F7P, SLC2A7, NPAP1P4, RP11-282M24.1, GLUD1P9, RP11-182E14.1, FMO10P, RFPL3, TRIM60P13, OR14C36, RP11-131O15.2, SAGE3P, OR7G2, OR8A2P, PABPC1P8, OR11H2, MTND4P5,
SPATA31D3, RP11-399F4.1, RP11-334E6.4, OR6C75, OR4Q1P, RP11-589N15.1, PASD1, OR52N3P, MED15P8, OR6B3, OR5AC4P, FAM24A, PAWRP1, POM121L3P, ABCD1P2, UBTFL1, LONRF2P2, SLC20A1P3, SPATA31A6, GOLGA8EP, OR1I1, LYZL2, SPATA31D4, TRPV5, FAM166AP6,
EI24P3, KLK15, SLC34A1, FABP9, OTP, RP4-591B8.3, RP11-692E14.1, RP11-50I19.1, HORMAD2, RP11-314A15.3, NPAP1P6, GFRA4, LYPLA1P1, VN2R1P, MTND4P27, CCR2, POTEA, KRT18P50, LA16C-60G3.6, RP11-126O22.9, SLC22A12, RPSAP68, RP11-815J4.5, IRF5P1, RP11-548K12.5,
PRAMEF34P, ADAM2, PPIAP17, PPP1R2C, KRTAP10-7, SLC10A2, RP11-16P20.2, ZNF541, GTF2F2P2, CRISP1, DEFB132, OR6C3, KRTAP9-12P, FAM187B2P, CTD-2014B16.1, AC090954.5, VN2R3P, MGAM2, GAS2L1P1, PNMA5, CTAGE16P, GUCY2F, RP11-104C4.2, BX842568.2, AKAP4,
MAGEB1, RNF152P1, SPZ1, PRR35, IYD, ZNF804B, TRIM60P15, OR51I2, SPATA31F2P, GRAMD4P2, TLK1P1, RP11-104H15.12, BRS3, CROCCP1, TMPRSS11GP, LGALS9B, FMR1NB, HMGB3P24, DSPP, AGR3, ELOA3DP, RP11-41L14.1, RP11-536C10.3, PRAMEF15, SUPT20HL2,
DGKB, RP11-339F13.2, CYP2C19, LILRA1, CICP13, OFD1P17, CST9, CRP, RP11-457I16.4, DUX4L34, RP11-10G15.4, STRCP1, OR4K15, CICP5, LUZP2, SPRR2B, OR5B19P, CFAP91, CTD-2613O8.1, UMOD, RP3-477O4.5, PPP1R26P3, C11orf40, ARHGAP15, TLR12P,
TSPO2, RP3-431A14.4, ACSM2A, POM121L1P, RARRES2P1, KNCN, RP11-344N17.9, ENTR1P1, LOXHD1, ZP3RP, APOA5, DUX4L18, RP11-433P17.1, PDHA2, TMEM174, AC018892.9, OR2AG1, PARVG, FOXD4L6, TRPC2, CT476828.21, CT476828.5, TMEM82, RAB28P2, MAPK6P4,
ESRRG, KYNUP2, CTD-2501O3.2, RP11-88E18.1, AC013444.1, CTD-2649C14.1, RP11-64C12.7, TRAPPC3L, RP11-486O13.5, AVPR2, BPIFA4P, RP11-746P2.3, KRT18P54, ENPP7P11, NPFFR2, MARVELD2, CR1, VN1R36P, LPA, RAD54L2, ZSWIM5P3, AP002962.1, HK3, OR5BL1P, FCRL5

Transcription factor: DACH2 (dachshund family transcription factor 2)
